# MP_INTESTINAL_ULCER

Organism: Mus musculus
Source: MSigDB 2026.2.Mm, Mammalian Phenotype Ontology

lesions in the mucous lining of the intestine

Members (24):
- Abcb1a (ATP-binding cassette, sub-family B member 1A)
- B3gnt6 (UDP-GlcNAc:betaGal beta-1,3-N-acetylglucosaminyltransferase 6)
- Cftr (CF transmembrane conductance regulator)
- Cgn (cingulin)
- Fads2 (fatty acid desaturase 2)
- Fpr2 (formyl peptide receptor 2)
- Gnai2 (G protein subunit alpha i2)
- Gpa33 (glycoprotein A33 transmembrane)
- Il2 (interleukin 2)
- Ltbp4 (latent transforming growth factor beta binding protein 4)
- Misp (mitotic spindle positioning)
- Mmp7 (matrix metallopeptidase 7)
- Muc13 (mucin 13, epithelial transmembrane)
- Muc2 (mucin 2)
- Nfil3 (nuclear factor, interleukin 3, regulated)
- Nlrp6 (NLR family, pyrin domain containing 6)
- Pglyrp1 (peptidoglycan recognition protein 1)
- Pglyrp2 (peptidoglycan recognition protein 2)
- Pglyrp3 (peptidoglycan recognition protein 3)
- Pglyrp4 (peptidoglycan recognition protein 4)
- Plg (plasminogen)
- Rc3h1 (RING CCCH (C3H) domains 1)
- Trp53 (transformation related protein 53)
- Vdr (vitamin D (1,25-dihydroxyvitamin D3) receptor)

Exact source: MP:0000512
